Gene list: Staphylococcal toxic shock syndrome
Species: Homo sapiens
Database: Enrichr library Rare Diseases GeneRIF Gene Lists
Set type: genes associated with a disease
Resource: https://www.ncbi.nlm.nih.gov/gene/about-generif

Genes (25):
- TLR4 (toll like receptor 4)
- LTF (lactotransferrin)
- CX3CR1 (C-X3-C motif chemokine receptor 1)
- MMP9 (matrix metallopeptidase 9)
- KRT8 (keratin 8)
- CXCL10 (C-X-C motif chemokine ligand 10)
- CD28 (CD28 molecule)
- F3 (coagulation factor III, tissue factor)
- HLA-DRB1 (major histocompatibility complex, class II, DR beta 1)
- ADAM17 (ADAM metallopeptidase domain 17)
- CD5 (CD5 molecule)
- EGFR (epidermal growth factor receptor)
- TNF (tumor necrosis factor)
- IL10 (interleukin 10)
- TRBV3-1 (T cell receptor beta variable 3-1)
- IL1RN (interleukin 1 receptor antagonist)
- TLR2 (toll like receptor 2)
- IL1B (interleukin 1 beta)
- HLA-DQB1 (major histocompatibility complex, class II, DQ beta 1)
- TRB (T cell receptor beta locus)
- HMGB1 (high mobility group box 1)
- DEFB114 (defensin beta 114)
- MYD88 (MYD88 innate immune signal transduction adaptor)
- PLAT (plasminogen activator, tissue type)
- IL18 (interleukin 18)
